Lung neoplasms
Homo sapiens, miEAA, MNDR precursor

microRNAs (165):
hsa-let-7a-1, hsa-let-7a-2, hsa-let-7a-3, hsa-let-7b, hsa-let-7c, hsa-let-7d, hsa-let-7e, hsa-let-7f-1, hsa-let-7f-2, hsa-let-7g, hsa-let-7i, hsa-mir-1-1, hsa-mir-1-2, hsa-mir-100, hsa-mir-101-1, hsa-mir-101-2, hsa-mir-103a-1, hsa-mir-103a-2, hsa-mir-103b-1, hsa-mir-103b-2, hsa-mir-106a, hsa-mir-107, hsa-mir-10b, hsa-mir-1180, hsa-mir-1224,
hsa-mir-1236, hsa-mir-1247, hsa-mir-125a, hsa-mir-125b-1, hsa-mir-126, hsa-mir-127, hsa-mir-128-2, hsa-mir-1287, hsa-mir-1297, hsa-mir-130a, hsa-mir-133a-1, hsa-mir-133b, hsa-mir-134, hsa-mir-135a-1, hsa-mir-135a-2, hsa-mir-135b, hsa-mir-136, hsa-mir-137, hsa-mir-138-1, hsa-mir-138-2, hsa-mir-142, hsa-mir-143, hsa-mir-145, hsa-mir-146a, hsa-mir-146b,
hsa-mir-148a, hsa-mir-148b, hsa-mir-150, hsa-mir-155, hsa-mir-15a, hsa-mir-17, hsa-mir-181b-1, hsa-mir-181b-2, hsa-mir-182, hsa-mir-183, hsa-mir-185, hsa-mir-186, hsa-mir-18a, hsa-mir-18b, hsa-mir-193a, hsa-mir-194-1, hsa-mir-196a-1, hsa-mir-196a-2, hsa-mir-197, hsa-mir-198, hsa-mir-199b, hsa-mir-19a, hsa-mir-19b-1, hsa-mir-200a, hsa-mir-200b,
hsa-mir-200c, hsa-mir-202, hsa-mir-203a, hsa-mir-205, hsa-mir-206, hsa-mir-20a, hsa-mir-21, hsa-mir-210, hsa-mir-22, hsa-mir-221, hsa-mir-222, hsa-mir-23a, hsa-mir-24-1, hsa-mir-25, hsa-mir-26a-1, hsa-mir-26a-2, hsa-mir-26b, hsa-mir-29a, hsa-mir-29b-1, hsa-mir-29b-2, hsa-mir-29c, hsa-mir-301a, hsa-mir-30a, hsa-mir-30b, hsa-mir-30c-1,
hsa-mir-30c-2, hsa-mir-30d, hsa-mir-30e, hsa-mir-31, hsa-mir-32, hsa-mir-326, hsa-mir-330, hsa-mir-331, hsa-mir-335, hsa-mir-338, hsa-mir-346, hsa-mir-34a, hsa-mir-34b, hsa-mir-34c, hsa-mir-361, hsa-mir-365a, hsa-mir-365b, hsa-mir-372, hsa-mir-374a, hsa-mir-375, hsa-mir-376a-1, hsa-mir-376a-2, hsa-mir-377, hsa-mir-381, hsa-mir-412,
hsa-mir-449a, hsa-mir-451a, hsa-mir-486-1, hsa-mir-487b, hsa-mir-490, hsa-mir-494, hsa-mir-495, hsa-mir-497, hsa-mir-499a, hsa-mir-500a, hsa-mir-504, hsa-mir-506, hsa-mir-511, hsa-mir-513a-1, hsa-mir-513a-2, hsa-mir-520h, hsa-mir-542, hsa-mir-545, hsa-mir-574, hsa-mir-582, hsa-mir-605, hsa-mir-619, hsa-mir-627, hsa-mir-629, hsa-mir-635,
hsa-mir-652, hsa-mir-654, hsa-mir-671, hsa-mir-7-1, hsa-mir-7-2, hsa-mir-7-3, hsa-mir-769, hsa-mir-9-1, hsa-mir-9-3, hsa-mir-92a-1, hsa-mir-93, hsa-mir-939, hsa-mir-96, hsa-mir-98, hsa-mir-99a
